Disease: craniofacial dysmorphism, skeletal anomalies, and mental retardation syndrome
Species: Mus musculus
Database: Alliance of Genome Resources disease annotations
Description: A syndrome that is characterized by abnormal development of the brain and structures in the face and torso including facial dysmorphism, intellectual deficit costovertebral abnormalities, and delayed development of speech and movement (motor) skills.
Identifier: DOID:0081072
Synonyms: cerebro-facio-thoracic dysplasia; cerebrofaciothoracic dysplasia; CFSMR; craniofacial dysmorphism, skeletal anomalies, and impaired intellectual development syndrome; Pascual-Castroviejo syndrome; TMCO1 defect syndrome
Parent terms: is a intellectual disability; is a syndrome; is a Multiple Abnormalities
Child terms with annotated genes: craniofacial dysmorphism, skeletal anomalies, and impaired intellectual development syndrome 1 (1); craniofacial dysmorphism, skeletal anomalies, and impaired intellectual development syndrome 2 (1)
Evidence codes: TAS traceable author statement

Associated genes (1):
- Tmco1 (transmembrane and coiled-coil domains 1): implicated, TAS (Tmco1<em1Smoc>) PMID:27212239

Further genes annotated to more specific terms (1):
Rab5if
